# parastremmatic dwarfism

Organism: Danio rerio
Source: Alliance of Genome Resources disease annotations
Evidence codes: IEA electronic annotation

An osteochondrodysplasia characterized by severe dwarfism, kyphoscoliosis, stiffness of large joints and bowing and twisting of lower limbs that has material basis in heterozygous mutation in the TRPV4 gene on chromosome 12q24.11.

Associated genes (1):
- trpv4 (transient receptor potential cation channel, subfamily V, member 4): implicated via orthology, IEA based on TRPV4 (Hsa)

Identifier: DOID:0111539
Synonyms: parastremmatic dysplasia
Parent terms: is a autosomal dominant disease; is a scoliosis; is a intellectual disability; is a osteochondrodysplasia; is a kyphosis; is a Dwarfism
